Gene list: hsa-miR-3613-5p
Species: Homo sapiens
Database: Enrichr library TargetScan microRNA 2017
Set type: predicted targets of a microRNA
Resource: http://www.targetscan.org/

Genes (1519):
ALDOB, CNTNAP3, ATP5PF, ZNF473, MID1, CLCN5, HVCN1, STAG3L4, ZHX3, HTR7, CLINT1, MTURN, BRWD1, ATP8A1, KIF3A, CPLANE1, PROCR, RGS7BP, C8orf34, VEPH1, EYA4, ADAMTS4, MSTO1, DGKI, COPS2,
RTL8B, FOXRED2, CFAP44, CRTC3, XKR4, EPHA5, STK26, CFAP57, REPS2, MBNL2, SBF2, DDX4, LCE2A, KIF24, SDK1, MATN1, WDR72, EEIG2, MEX3C, GNAT1, NFAT5, POTEM, RPA2, PPM1A, ZDHHC7,
UGT8, TRMT9B, CCDC51, KCNC4, HECTD2, AKIRIN1, KLHL24, ANKRD34B, ZNF33A, TSEN15, RBBP4, SYT14, RNF44, AMMECR1L, NELL2, SACM1L, KCNA7, KCNMA1, IGSF23, SRGAP1, HLF, RIOK3, IL17A, C16orf46, TMTC3,
GPRIN3, DZIP1, TRAT1, NOTCH2, OR51E2, KMT2A, HELZ, MMRN2, OTUD6B, SCRIB, ALG13, CYP7A1, SLC26A7, AKAP6, EIF5AL1, PMP22, ERRFI1, MAP3K1, ZNF829, ZNF618, BTBD10, SERPINB7, PHF8, ANKRD33B, RBBP9,
PCDH10, STEAP4, SIKE1, ZNF365, EXOC4, BID, PRSS23, CHST15, PYROXD1, CHRM5, LIX1L, SLC6A4, PIGK, PARM1, C6orf89, MRPS6, TTYH2, RANBP3, KLHL13, IPO9, CIT, CENPP, LYRM4, DDX17, PARVA,
RPS6KA6, CLDN12, SCP2, CDK14, FLYWCH1, SMAP2, ZDHHC15, PRKAA1, MID2, BAZ2B, RIMS3, MAD2L1, DNAJA2, MPP2, RNF170, SGTB, RTKN2, ROPN1, TOX, KDM3B, NOX3, EML5, FIBCD1, NR1D2, LNX1,
POLR1B, SEMA3A, NUDT16L1, VPS33B, SHISA4, GPAM, RGPD5, PDLIM5, ABCA5, POGK, CFAP97, CNGA3, LPAR4, ERC2, GABRA4, CDK6, ZIC5, LRP6, GDE1, HMGA2, OPN5, BCDIN3D, SPRED1, CATSPER2, GPLD1,
NRCAM, USP24, NTRK2, SANBR, PLPP3, PRP4K, CERK, HBS1L, KATNAL1, ZNF273, DRAM1, GOLGB1, AP3S1, ELOVL2, NKD1, ARFGEF2, TFEC, TUBGCP5, LMNB2, TMEM47, HYCC2, PI15, SCN3A, DESI2, CARM1,
INSYN2A, ABL2, SETD7, PRR20E, GRK3, MAB21L3, BTN2A2, SCN9A, ZNF485, CD40, SOX5, ASB5, SYNE2, ANTXR1, TFAP2B, STAM, KIAA1143, TRAPPC10, SHISAL1, IFNA8, SAMD5, PRDM15, MS4A7, SERTAD4, TXNL4B,
ARID4B, REEP5, TNFRSF19, RUBCN, CASK, NGRN, BRINP2, CDK13, DGKB, NFYB, STPG1, CCDC152, PRND, NR5A2, ZNF578, CNTN1, MED10, MED12L, ERI1, KIAA0825, PSD3, GUCD1, HSPA1B, SAA2, TACC1,
AMER1, EDNRA, PHIP, ZBTB41, LCLAT1, PABIR3, FGD1, ALDH5A1, ZNF527, ATG7, C21orf91, TNFSF10, MTX3, WDR48, MMRN1, COMMD9, PDK1, ZIC4, PSMD5, LRRC8D, FBXW2, EBF1, GALNT10, WNT4, SENP5,
WNK1, STAMBP, ANKRD34C, ISY1, SAMD3, SSMEM1, WSB2, PDE1C, YY1, FAM228A, PRR20B, MTRNR2L1, UBE2H, FOXN3, RIC8B, TRPS1, HINT3, PTAR1, ORAI2, GATAD2A, APPBP2, SCAF8, APBA1, KAT2B, ZNF236,
AHRR, USP47, GNPAT, A1CF, RYBP, SLC7A11, SGCE, ATF7, GPR158, ZNF557, CELF4, USP37, PYGL, ACOX1, PTPRD, SUCLG1, MTF2, ZNF320, TIMM10B, MARF1, CBFA2T2, DENND5B, RASGRF1, TMEM235, RASGRP1,
KLF9, FOXJ3, ZXDC, PTEN, CCDC85A, SH3RF3, OR13A1, PIGS, RPL10, STK39, LPIN2, HGF, RHOQ, PLXNA4, CPPED1, IGFBP3, KCTD9, SRI, TUSC3, ERCC4, NSUN7, PRMT2, FZD6, ZNF678, EI24,
PCGF5, KIAA0232, TCAF1, MAVS, RERGL, MEF2C, MBTD1, TLX1, PATL1, SEPTIN6, BNC2, TMEM167A, DPY19L1, PRKG1, GJB4, COL19A1, BMI1, KCNH4, KLF8, OSBPL11, TUBB1, SBNO1, NCOR1, MEGF11, BMP3,
ZNF514, ZNF652, ELAVL2, HHLA1, MAP10, PIGN, ARHGEF18, ARF4, RRS1, BMS1, MICOS10, VGLL3, BEST1, NRXN3, SLC12A6, OTOGL, PLEK, PPARA, RTL3, CCNJ, CHCHD4, KCNC1, SPRING1, EDEM1, TECPR2,
CBLN2, EML4, AFAP1, ZNF134, ST8SIA1, ACBD7, GRHL1, PDE10A, GRIN3A, KCTD10, AMIGO1, AQP4, ZNF202, AUNIP, GDNF, MUL1, RBM41, PRR20D, ZNF398, ZBTB46, WDR17, POLA1, PARN, MMAA, TMTC1,
MAP9, ATP7A, TENM4, NXPH1, AGGF1, FNBP4, USP13, MOSMO, DLX1, ANK2, IDS, IPO8, SEC23IP, SCD5, KLF12, LEPROT, DNAJB9, DNMT3A, RBM18, TSPAN33, TNFSF4, TSHZ2, INPP5A, MTRNR2L9, CADM2,
ENTPD1, ENTREP2, SLC38A2, TMEM135, ILF3, MBNL3, ABLIM1, AWAT2, VWA5A, C10orf105, SIRPB1, MNS1, FAM120A2P, CTDSPL2, CXCR2, MORC4, COMMD6, PTPRE, FKBP4, RNF38, EGFL6, PCLAF, USP46, NAA38, PLAC8,
ZNF776, EHHADH, ERBB4, LRATD1, TENT2, C1orf198, EIF5A2, SYNCRIP, CYP24A1, XK, ABHD13, DLG5, ZNF37A, GID8, POLR2L, ERLIN2, SYPL1, SPATA13, ARIH1, PRSS35, TMED10, TSPAN18, YTHDF3, ANKRD52, SLC19A4P,
ZCCHC24, CDON, SOCS5, EML6, SUMO1, ASCC3, ENTPD7, C2orf80, RNF111, NEURL1B, PRKN, GUCY1A1, ARID2, AKAP5, NRIP2, TYRP1, HOOK1, FLRT2, UNC5D, TAS2R1, NAALADL1, GDF11, ITPR1, NUDT21, PATJ,
CPT1A, C2orf69, B3GAT2, AMER3, CCDC6, SH3BGR, KAZN, PRSS12, PCDH18, MT1E, TRIM71, GLIPR1, UGT2B4, PSTPIP2, IPCEF1, NIT2, KIAA0408, PM20D2, TMCC1, CSNK1G3, RNF19A, LRP1B, TTI2, MCOLN3, EMP2,
MCMBP, RMP64, THAP2, SLC1A2, TWSG1, FLRT1, CIBAR2, PDLIM2, ABHD17C, TCAIM, TMEM132D, IGF1R, VEZF1, HYCC1, BHLHE40, S1PR3, MLX, MYB, FAM169BP, APOOL, ITGAV, KCND2, EPHA7, SLC6A1, SSTR1,
UNC5C, BRINP1, RNF7, TEAD1, USP31, NPY2R, POGLUT3, FABP7, AFF2, SLC16A1, ZNF626, GALNT13, SHCBP1, ASB14, BTN2A1, NUP54, SLC7A14, NSD2, HTR2C, CLTCL1, EREG, LSAMP, PECAM1, PAQR5, DLG2,
POC1B, CLOCK, ZNF568, SBDS, ASPH, MT2A, ADAMTS2, GPR65, CALML4, ZNF432, ATRX, BCAP29, LHX9, XKR6, TUB, HAPLN1, DPY19L4, ENDOD1, PRPF40A, CLMP, ONECUT2, SRD5A3, LDLRAD4, SLC1A5, SLC9D1,
RAD51AP2, SH2B3, PPM1E, SEMA3D, ATG4D, TRAK2, COL15A1, MPP4, ABCC9, NAIP, ZSCAN22, SV2B, RGPD3, RAB11FIP1, ADGRA2, CAPN14, SUMO3, SPTLC3, KBTBD12, NME6, ZCCHC2, ITGB8, MYO10, CLDN10, CEP85,
PAPSS2, PHF20, RNF24, KDM5A, GIGYF2, CRY2, TMED5, XKR5, NT5DC1, ZZZ3, FBXO36, TRMT13, RIC3, MCM9, WDR26, SLC35E1, CDKN2C, PDS5B, PRKAG2, PPAT, ZNF808, INSM1, DTNA, ADD1, MACROH2A2,
PUS7, TNFSF15, RIC8A, FOXP1, NKAIN2, TUT4, CXorf38, RAP1B, GUCA2B, MSL1, AVEN, EEF1A1, PCGF6, ABHD10, BEND4, AMD1, EPB41L5, LY75-CD302, ATF2, CYB561D1, COX19, PSME3IP1, AFG2A, C5orf34, NUP160,
LRRC58, SEMA5A, SHANK2, NTAQ1, EOGT, SLC16A6, RRP1B, NUDT12, ANKIB1, SPATA6, NR4A2, NR2C1, MEF2A, UTRN, ANKRD45, PPHLN1, RFX3, FECH, CTNNA1, COQ10B, RALGPS1, MAP3K13, PLCL1, SLC6A15, GRIA4,
SDHAF3, DIP2B, CST11, WDR45B, MYADML2, ATP6V0A2, LRAT, FAF2, RAP1GAP2, NRK, RRP15, NLGN1, GRSF1, ZNF585B, RBMX, PAFAH1B2, LAMP1, CDADC1, RCBTB1, TRIM38, GPC1, WWTR1, ERAP1, MFAP5, C1GALT1C1,
MPPE1, RAG1, MRE11, KDM4B, RRAGC, POU2F1, PARVB, RBM44, NT5C2, CD302, AFF3, ATP9A, AP4S1, PARD6B, FANCF, ROPN1B, ARHGEF39, RAB27A, AKT1, UACA, ANP32B, POLR1A, ARHGAP29, SPRY3, ALG10,
XRCC3, SETBP1, ARID5A, MTMR6, DBT, HS3ST5, ZNF518B, COPS8, RPP30, PTPN13, ADGRF3, SLCO3A1, TTPAL, AEBP2, SOX11, MBL2, KCTD2, LCORL, ZBTB2, SNED1, SRPK2, IGBP1, PPFIBP1, ATG12, MCMDC2,
C10orf90, DTX3L, NAA15, ANK3, ANXA10, ZNF576, TMEM179B, CARINH, SIGLEC14, LRRC3B, VWC2L, AGR2, PDK3, ZSWIM7, NCS1, MYBPC3, SPOCK3, RRM2, FSIP1, TCP11L2, UTP15, RCN1, GNE, SH3TC2, BBX,
RELN, ELAVL1, ZNF510, KLF6, RNF180, BCL6, AMOT, PIK3R1, SNRPB2, USP12, ZNF561, NR3C1, CBR4, PIGF, MT1X, PRR12, MUC20, ZNF597, AKR1B1, CDH13, BMP8A, PHF10, TLCD5, MPPED2, SLC66A3,
RND3, UTY, GPR6, PGAP1, MARVELD3, LMLN, TIPRL, MATN2, GATA2, GIMAP8, PMPCB, RBMXL1, DPF3, KLHL8, TBX15, CACUL1, CDC40, GPRASP1, MAB21L1, KCNIP4, MED14, C18orf63, PEX13, CDK8, MMADHC,
TMEM184C, PELI2, ZNF33B, GABRG2, FAM110C, CHD9, APOLD1, MMP11, TRAM1, BOLL, ELAPOR1, ZNF470, CLEC12B, AP3S2, FRMD6, CYYR1, ABHD2, ZNF750, SEC22C, PPP1R2, PSAPL1, SNX13, SRSF10, AKAP13, MGST3,
PTBP3, HEPH, MYO16, FANCL, ZFR, APH1B, WIPI2, PLA2G5, SP8, PIGA, FBXO45, DDHD1, BMPR2, RSL24D1, GNB5, XAF1, IGF2BP1, RIMBP2, GTF2H5, EPCIP, SERTAD2, NDFIP1, OR2L13, STRBP, SLC7A6,
ZSWIM4, TM4SF1, SORCS3, HCFC2, EMP1, RACGAP1, MFSD6, FAM133B, KLHL3, METTL8, THOC2, CLSPN, PPARGC1B, AFAP1L2, MEMO1, NHSL1, LDB3, ZC3H8, RRAS2, KCNAB1, TAL1, HOMEZ, RCOR3, TGFB3, MRPL19,
SLC4A4, SLC13A2, PRR20A, TENT4B, CYP27C1, AVPR1A, ARHGEF38, MTO1, RGPD6, NQO2, SH3D19, PROM1, GANC, SYNJ2, CLHC1, ARC, RORA, ZNF234, KLHL4, PLAG1, ZNF519, DEF8, RGPD4, DMD, RAB10,
CT55, CNKSR3, MANBA, FYRD1, CADM3, RNF103, PAPOLB, STX2, CPSF6, NXN, GTF2A2, FOXJ1, RNF125, DCAF12L1, POGLUT1, GPT2, NUP58, PTPRT, GALNT1, CAMK2D, HOXD10, TSPAN11, CDC73, GK, TEX55,
PITX2, CORO2A, NWD1, NBEA, SEC62, FSTL4, KLHL32, HSPB7, ICAM1, MKLN1, CCDC71L, ARHGAP19, ZDHHC3, KIAA0930, CPAP, LYZ, CPM, ETNK1, CCAR2, OLA1, FNDC7, CD84, COL9A3, NEBL, ZNF805,
COX11, AGPAT5, TLCD4, USP28, SORD, RELL1, FBXO32, LRRK1, SALL1, GRIA2, CTSC, STAU2, MYCBP, ZNF562, PID1, PPFIA2, DCC, AAK1, HARS1, ZNF155, LAMP2, SAMD8, PIKFYVE, ZNF704, NEK11,
BMF, EIF4E2, GCNT4, LRRC47, PKN2, UBE4A, HABP2, CUX1, SNX18, ARSB, CMTM3, ADAM9, CUL3, ZNF639, ZNF549, RFC3, ACADSB, DACH1, TIMM50, SEMA6A, PTPRG, KLF3, IKZF4, ALDH7A1, SEC63,
HNRNPA1L2, PCLO, CLEC5A, PDCD2, AGPAT3, CYP2B6, MMAB, ASPM, SEPTIN3, EBAG9, MFAP3L, TMEM87A, ARFGEF1, ANKRD34A, DNAJC6, NCKAP5, ATXN7L1, TADA3, OGN, ELOVL6, CLGN, ULK2, ZBED4, C4orf46, DCUN1D1,
SLC25A53, IKZF2, VASH2, TRIM33, NRIP1, TUBB6, EIF4G3, AGBL4, BRCC3, ALDH9A1, RPL36A, ROBO2, SEH1L, ITPRIPL2, THAP6, TLN2, SESTD1, MN1, WTAP, SUPT7L, COQ5, TMEM106B, CSMD3, TEX2, TRNAU1AP,
FAM13B, ZNF529, MECP2, CORO1C, TENM1, RBM4, MARCKS, CAMK4, GCC2, SLC13A1, ATP10B, LRRC55, RGPD8, DCDC1, PALM2AKAP2, FUNDC2, PDS5A, SNIP1, PRPF4, LELP1, PTPRO, SPMIP4, WDR49, VIM, RAB22A,
TFCP2, DCAF4L1, RBAK, RAC1, SBSPON, CLIP3, IQCH, FAIM, GSTM3, REEP1, CACNA1E, MTCL3, POFUT1, CACNA1C, LAGE3, RAD18, RBM20, ZFYVE9, NDST1, CDHR3, VCPIP1, ERMAP, CD109, RAB3IP, VPS26C,
KIRREL3, CELF2, CFAP418, NPAS3, MED4, KCTD16, TUBGCP4, LIMA1, LHFPL2, ZNF714, KLHL6, FAM13C, MTG1, BCLAF1, LAS1L, B3GNT5, FAM124A, SLC25A40, SLC26A4, IFT22, USP22, SCN2B, SMC3, DENND1B, ACBD5,
TLL1, EDA2R, OSGIN2, CCR5, TNC, KPNA1, PTGR3, HCN1, ENAH, PTGS1, ALG10B, GINS1, IQSEC1, FAM47B, LCOR, RNF8, SRP19, ATR, FUZ, EIF2AK2, PTCD3, PCSK1, ZNF594, ANP32E, CD1D,
DKK2, SDF2, HEPACAM2, HMGN1, STXBP4, NREP, EFHC2, ZNF84, NODAL, APOL6, ZNF667, GADL1, CD44, RIMKLA, LHFPL6, C2CD4A, CAMTA1, PLCH2, POU4F1, AKR7L, DNM1L, HNRNPA1, SLC1A1, CNNM1, IL25,
CHDH, EDARADD, ABHD5, DCAF5, SPON1, SLC24A2, GARIN3, PRR20C, ANO6, VTCN1, RUNX1, CDC6, GFRAL, TTC28, ASPHD2, SERINC5, C6orf118, APBB2, GPD2, ACTR3B, RGS1, WDR33, FMN1, TIMCC, KCNH1,
SAR1B, KYAT3, RNF135, PRDM12, ARID1A, GABRB2, DIPK1B, MRS2, TNRC6B, KLB, TRIM13, GABRA2, TMEM65, ANKRD12, ANTXR2, PLA2G4C, XPA, NTRK3, SLC30A7, AP5Z1, MAGEB6, ZRANB1, MYBL1, PPIL4, SPAST,
ZNF248, MBD4, DIAPH2, NUDT16, ARL11, GNAZ, AKT3, DIO2, RGS21, TPD52L3, MTHFD2L, ATP6V1C2, FOXN2, JPH4, UFM1, RAPGEF5, RAB1A, SLC24A1, PRG4, OXR1, ARMC2, FCMR, KIAA1217, FABP4, ZNF10,
IGSF3, TGOLN2, MAP3K7CL, USP5, GMFB, MIB1, PHF6, TMEM45B, KLHL14, ZCCHC14, SLC29A3, IKZF1, H3-5, RIT2, TMEM144, TPM3, YIPF6, CNGB3, TNRC6C, PBX1, VCL, SLCO1A2, BTBD7, DCUN1D5, CCDC146,
SLC5A12, NPR3, CNTNAP3B, PPARGC1A, ZNF793, FUT9, ACSL4, LACC1, CDKL3, C14orf119, USP2, MYLIP, RBMS3, SHE, HSPA13, SERTM1, LORICRIN, ROR2, SPPL3, LPP, MSTN, DYRK1A, VPS13D, WIPF2, STX1A,
ATP6AP2, GPRASP3, LYG2, TRIQK, TCEANC, OR2C3, HEATR5A, FAM124B, SETD6, ITM2A, HIPK2, HIPK1, MAN1A1, DCTN2, KLHL36, JMY, KLRC3, APRG1, SLAIN2, EHF, COMMD3-BMI1, LYRM7, ZFAND5, ARPIN-AP3S2, TMEM237,
RRP7A, COL5A2, UBE2QL1, ARL1, NDRG3, TAT, DNM3, MMS22L, KCTD18, ZNHIT6, HHAT, CYP1B1, COX15, LRRC34, KMO, TRIM32, SUPT16H, HYPK, PCGF3, WDR36, PCYT2, MAPRE2, ELOVL5, STX3, RIPK1,
PXT1, ZBTB1, HMOX2, RBFA, AHCTF1, LYSMD3, CHN1, SPTY2D1, PPP1CC, CREB1, LUZP2, LPAR1, LRIF1, LRRN3, OTULINL, F11R, KSR2, PTGER3, KCNJ2, IPMK, MTMR9, HSD17B12, FEM1C, TSGA10, MED13L,
ZBTB47, ITIH5, TMPRSS11A, RHD, SP100, CELF5, QSER1, ATG2B, SYNPO, ZFTA, TBC1D24, NFIB, MDFIC, PTPRQ, CUL2, VPS13B, RBM24, MTR, ACOT13, SCN4B, PGM3, PARD6G, DHX8, VWC2, DENND2C,
KNG1, BACH2, ADAMTS6, PLA2G12A, ANKH, ADORA3, ATXN3, TBX18, NDST3, ABCB5, PHC3, PARP14, DLD, PRR14L, FAM180A, TIAM1, XYLB, UBE2I, SLCO2A1, MKNK1, BECN1, CSGALNACT1, PSMB2, REST, ZNF587,
ASXL1, ACKR2, TTC17, CDC14A, IRX2, FYTTD1, HHATL, FGFR3, RPP14, SLCO1C1, MTDH, IFI16, SFRP2, FLVCR1, GPR26, FAM168B, FAM47C, SLC28A3, ZBTB44
